Organism: Homo sapiens
Source: TargetScan Human 7.2
Method: predicted from conserved seed matches in 3' UTRs; 8mer sites are usually the strongest, then 7mer-m8 and 7mer-A1

Predicted targets whose best site is 7mer-a1 (3):
- FAM53C (family with sequence similarity 53 member C)
- FICD (FIC domain protein adenylyltransferase)
- NLRP1 (NLR family pyrin domain containing 1)

Predicted targets whose best site is 8mer (2):
PCDH10, XPO1

microRNA family: miR-412-5p
